Disease: duodenal atresia
Species: Mus musculus
Database: Rat Genome Database disease ontology annotations
Description: An intestinal atresia that is characterized by congenital absence or complete closure of a portion of the lumen of the duodenum.
Identifier: DOID:0080216
Synonyms: duodenal stenosis; familial duodenal atresia
Parent terms: is a intestinal atresia; is a duodenal obstruction
Evidence codes: IEP expression pattern; IMP mutant phenotype; ISO sequence orthology

Genes annotated directly (8):
- Aldh1a2 (aldehyde dehydrogenase family 1, subfamily A2): IEP PMID:21492869 | severity, IMP PMID:23021139
- Amer1 (APC membrane recruitment 1): ISO from ClinVar PMID:19079258
- Fgfr2 (fibroblast growth factor receptor 2): IMP PMID:15185216; ISO from ClinVar PMID:25741868
- Gata6 (GATA binding protein 6): ISO from ClinVar PMID:25741868
- Glyr1 (glyoxylate reductase 1 homolog (Arabidopsis)): ISO from ClinVar PMID:25741868
- Kdm5c (lysine demethylase 5C): ISO from ClinVar PMID:25741868
- Med12 (mediator complex subunit 12): ISO from ClinVar PMID:25741868
- Mycn (Mycn proto-oncogene, bHLH transcription factor): ISO from ClinVar PMID:25741868
